Organism: Arabidopsis thaliana
Source: Gene Ontology annotations
Aspect: cellular component
Evidence codes: IEA electronic annotation

Genes annotated directly (2):
- AT1G27520 (Glycosyl hydrolase family 47 protein): located in, IEA
- AT5G43710 (Glycosyl hydrolase family 47 protein): located in, IEA

GO term: endoplasmic reticulum quality control compartment
A subcompartment of the endoplasmic reticulum in which proteins with improper or incorrect folding accumulate. Enzymes in this compartment direct proteins with major folding problems to translocation to the cytosol and degradation, and proteins with minor folding problems to the ER, to interact with chaperon proteins.
Identifier: GO:0044322
Synonyms: ER quality control compartment; ERQC
Parent terms: is a cellular anatomical structure; part of endoplasmic reticulum
